Organism: Mus musculus
Source: Rat Genome Database disease ontology annotations
Evidence codes: IEP expression pattern; ISO sequence orthology

Genes annotated directly (16):
- Adipoq (adiponectin, C1Q and collagen domain containing): ISO PMID:16321391
- Agxt (alanine-glyoxylate aminotransferase): ISO from ClinVar PMID:25741868
- B2m (beta-2 microglobulin): severity, ISO PMID:21314441
- Bmp2 (bone morphogenetic protein 2): ISO from CTD PMID:27082954
- Bmp8a (bone morphogenetic protein 8a): ISO from CTD PMID:27082954
- Ccn1 (cellular communication network factor 1): severity, ISO PMID:33222686
- Dab2ip (disabled 2 interacting protein): ISO PMID:20622881
- Gch1 (GTP cyclohydrolase 1): treatment, IEP PMID:31623833
- Mthfr (methylenetetrahydrofolate reductase): susceptibility, ISO PMID:16274479
- Npy (neuropeptide Y): ISO PMID:21468772
- Npy1r (neuropeptide Y receptor Y1): ISO PMID:21468772
- Npy2r (neuropeptide Y receptor Y2): ISO PMID:21468772
- Npy5r (neuropeptide Y receptor Y5): ISO PMID:21468772
- P2ry12 (purinergic receptor P2Y, G-protein coupled 12): ISO PMID:14662702
- Serpine1 (serine (or cysteine) peptidase inhibitor, clade E, member 1): ISO PMID:9201602
- Trpa1 (transient receptor potential cation channel, subfamily A, member 1): ISO PMID:26441669

Disease: peripheral artery disease
An artery disease that is characterized by build up of plaque in the arteries that carry blood to your head, organs, and limbs.
Identifier: DOID:0050830
Synonyms: peripheral arterial disease; peripheral arterial diseases; peripheral artery diseases
Parent terms: is a artery disease; is a atherosclerosis; is a peripheral vascular disease
